MLL1 complex
Homo sapiens, miEAA, miRPathDB GO Cellular component mature

microRNAs (9):
hsa-miR-1180-3p, hsa-miR-193b-3p, hsa-miR-548as-3p, hsa-miR-548ac, hsa-miR-548h-3p, hsa-miR-449b-3p, hsa-miR-548z, hsa-miR-548d-3p, hsa-miR-548bb-3p
